bitertanol
Homo sapiens, Harmonizome dataset CTD Gene-Chemical Interactions

A diastereoisomeric mixture composed of the enantiomeric pair (1R,2S)- and (1S,2R)-bitertanol in a 4:1 ratio with the enantiomeric pair (1R,2R)- and (1S,2S)-bitertanol. A fungicide used to control a range of diseases including scab, powder mildew, rusts and blackspot. It is moderately toxic to most animal and insect species but is non-toxic to honeybees. (Chemical Entities of Biological Interest Ontology, CHEBI_3130)

Link: http://ctdbase.org/detail.go?type=chem&acc=C083642
Set type: chemical
Association: gene-chemical associations by manual literature curation
Measurement: association by literature curation

Genes (5):
AR, CYP1A1, CYP51A1, HEXB, NR1I2
